Organism: Drosophila melanogaster
Source: Gene Ontology annotations
Aspect: biological process
Evidence codes: IBA biological aspect of ancestor; IDA direct assay; IEP expression pattern; IMP mutant phenotype; ISS sequence or structural similarity

Genes annotated directly (32):
- ACXD (Adenylyl cyclase X D): involved in, IMP (occurs in FBbt:00005801) PMID:36701232
- aru (arouser): involved in, IDA PMID:21818402
- Calr (Calreticulin): involved in, IMP PMID:12756487
- CG9664 (uncharacterized protein): involved in, IMP PMID:18505870
- dlt (discs lost): involved in, IEP PMID:12454076
- Dop1R1 (Dopamine 1-like receptor 1): involved in, IMP (occurs in FBbt:00005801) PMID:36701232
- Dyrk2 (Dual-specificity tyrosine phosphorylation-regulated kinase 2): involved in, IMP PMID:8722782
- Fmr1 (Fragile X messenger ribonucleoprotein 1): involved in, IMP PMID:28366741
- GABA-B-R2 (metabotropic GABA-B receptor subtype 2): involved in, IDA PMID:18667158
- Ir64a (Ionotropic receptor 64a): involved in, IMP PMID:23804096
- Ir8a (Ionotropic receptor 8a): involved in, IMP PMID:23804096
- lush (lush): involved in, IMP PMID:11238251; IDA PMID:9755202; IMP PMID:9755202
- NaCP60E (Na channel protein 60E): involved in, IMP PMID:12196396; IMP PMID:8722782
- NPF (neuropeptide F): involved in, IMP PMID:28476120
- NPFR (Neuropeptide F receptor): involved in, IMP PMID:28476120; IBA
- Obp69a (Odorant-binding protein 69a): involved in, IMP PMID:29630598
- Or1a (Odorant receptor 1a): involved in, IMP PMID:16332533
- Or22a (Odorant receptor 22a): involved in, IMP PMID:28476120
- Or42a (Odorant receptor 42a): involved in, IMP PMID:16332533; IMP PMID:21436880
- Or49a (Odorant receptor 49a): involved in, IMP PMID:16332533
- Or83a (Odorant receptor 83a): involved in, IMP PMID:15339651
- Orco (Odorant receptor co-receptor): involved in, IMP PMID:15339651; IMP PMID:16332533; IMP PMID:28476120
- pain (painless): involved in, IMP PMID:22073144
- Pino (Pinocchio): involved in, IMP PMID:15719418; IMP PMID:8722782
- Pka-C1 (Protein kinase, cAMP-dependent, catalytic subunit 1): involved in, IMP (occurs in FBbt:00005801) PMID:36701232
- Pka-R2 (Protein kinase, cAMP-dependent, regulatory subunit type 2): involved in, IMP (occurs in FBbt:00005801) PMID:36701232
- Prps (Phosphoribosyl pyrophosphate synthetase): involved in, IMP PMID:30710192
- Rdl (Resistant to dieldrin): involved in, IMP PMID:28366741
- scrib (scribble): involved in, IMP PMID:12930751; IMP PMID:8722782
- Sema5c (Semaphorin 5c): involved in, IMP PMID:17435226
- TkR99D (Tachykinin-like receptor at 99D): involved in, IMP PMID:19625621
- Tsf1 (Transferrin 1): involved in, IMP PMID:18505870

Genes annotated directly: involved in, ISS (7):
- CG8907 (uncharacterized protein)
- Obp19a (Odorant-binding protein 19a)
- Obp56a (Odorant-binding protein 56a)
- Obp56d (Odorant-binding protein 56d)
- Obp56h (Odorant-binding protein 56h)
- Obp99a (Odorant-binding protein 99a)
- Obp99b (Odorant-binding protein 99b)

Further genes annotated to more specific terms (34):
- Adf1 (Adh transcription factor 1)
- amn (amnesiac)
- Blos1 (Biogenesis of lysosome-related organelles complex 1, subunit 1)
- chico (chico)
- dnc (dunce)
- drk (downstream of receptor kinase)
- drl (derailed)
- Dysb (Dysbindin)
- Egfr (Epidermal growth factor receptor)
- Fas2 (Fasciclin 2)
- futsch (futsch)
- Gad1 (Glutamic acid decarboxylase 1)
- gish (gilgamesh)
- Krn (Keren)
- mbm (mushroom body miniature)
- mir-276a (mir-276a stem loop)
- mnb (minibrain)
- Nf1 (Neurofibromin 1)
- Nmdar1 (NMDA receptor 1)
- Orc3 (Origin recognition complex subunit 3)
- Pka-R1 (Protein kinase, cAMP-dependent, regulatory subunit type 1)
- Pp1-87B (Protein phosphatase 1 at 87B)
- PQBP1 (Poly-glutamine tract binding protein 1)
- prt (portabella)
- rg (rugose)
- rsh (radish)
- rut (rutabaga)
- sgg (shaggy)
- shi (shibire)
- spi (spitz)
- sra (sarah)
- Syn (Synapsin)
- trp (transient receptor potential)
- vn (vein)

GO term: olfactory behavior
The behavior of an organism in response to an odor.
Identifier: GO:0042048
Synonyms: behavioral response to scent; behavioral response to smell; behavioural response to odour; behavioural response to scent; behavioural response to smell; olfactory behaviour
Parent terms: is a chemosensory behavior
Child terms with annotated genes: olfactory learning (38)
